Structure: P7.p
Species: Caenorhabditis elegans
Database: WormBase anatomy annotations
Description: descendent cell of P7, posterior
Identifier: WBbt:0006895
Parent terms: is a post-embryonic cell
Child terms with annotated genes: P7.p male (4); P7.p hermaphrodite (73)

Genes expressed here (6):
- egl-17 (uncharacterized protein): WBPaper00003045
- lag-1 (Suppressor of hairless protein homolog): WBPaper00060145
- lin-12 (lin-12/Notch intracellular domain): WBPaper00064269
- lin-39 (Homeobox protein lin-39): WBPaper00029329
- lst-5 (C2H2-type domain-containing protein): WBPaper00050572
- nlp-26 (Neuropeptide-Like Protein): WBPaper00059670

Further genes annotated to more specific terms (71):
alg-1, alx-1, apr-1, atg-4.1, bar-1, cdf-1, ceh-20, cki-1, cki-2, dab-1, daf-12, ddb-1, dep-1, dpl-1, dpy-22, dre-1, ect-2, egl-18, eor-1, eor-2, eps-8, evl-20, gon-14, lag-2, let-23,
let-418, let-502, let-60, let-7, let-765, lin-11, lin-13, lin-14, lin-17, lin-25, lin-31, lin-35, lin-36, lin-4, lin-53, lip-1, mab-5, mir-48, mir-61, mir-84, nhr-25, osm-11, pak-1, pig-1, plx-1,
pry-1, puf-8, ref-2, sel-1, sel-2, sel-8, sem-4, sem-5, set-1, set-16, set-2, smo-1, smp-1, sop-3, sur-2, sur-5, trr-1, unc-62, vav-1, vrk-1, wdr-5.1
